Organism: Homo sapiens
Source: miEAA, NPInter mature

microRNAs (10):
hsa-miR-320b hsa-miR-374c-5p hsa-miR-320d hsa-miR-320c hsa-miR-4429 hsa-miR-590-3p hsa-miR-369-3p hsa-miR-655-3p hsa-miR-224-5p hsa-miR-21-3p

microRNA set: NONHSAG037157
